Conventional Dendritic Cell 2 1 CL0002399
Homo sapiens, Enrichr library Azimuth Cell Types 2021

Set type: marker genes of a cell type
Resource: https://azimuth.hubmapconsortium.org/

Genes (10):
CD14, CD1C, CLEC10A, CTSS, ENHO, FCER1A, FCGR2B, IL13RA1, MRC1, PID1
